Organism: Mus musculus
Source: miEAA, miRTarBase mature

microRNAs (1):
- mmu-miR-1198-5p

microRNA set: Scamp2
